Organism: Caenorhabditis elegans
Source: WormEnrichr library Coexpression Predicted GO Biological Process 2018
Set type: genes predicted for the term from their co-expression with genes already linked to it

Genes (143):
- lin-17 (Frizzled-4)
- lin-59 (putative histone-lysine N-methyltransferase lin-59)
- let-526 (ARID domain-containing protein)
- pry-1 (Axin-like protein pry-1)
- tpa-1 (Protein kinase C-like 1)
- iff-2 (Eukaryotic translation initiation factor 5A-2)
- kin-2 (cAMP-dependent protein kinase regulatory subunit)
- apa-2 (AP-2 complex subunit alpha)
- pptr-1 (Serine/threonine-protein phosphatase 2A regulatory subunit pptr-1)
- shn-1 (Protein shank)
- ptrn-1 (Patronin (microtubule-binding protein) homolog)
- ftt-2 (14-3-3 domain-containing protein;14-3-3-like protein 2)
- ceh-20 (Homeobox protein ceh-20)
- mak-2 (MAP kinase-activated protein kinase mak-2)
- plx-2 (Plexin-2)
- mab-31 (Male abnormal protein mab-31)
- syx-2 (Putative syntaxin-2)
- lin-14 (Protein lin-14)
- mig-15 (Serine/threonine-protein kinase mig-15)
- F10E7.9 (Amino acid permease/ SLC12A domain-containing protein)
- egl-8 (1-phosphatidylinositol 4,5-bisphosphate phosphodiesterase;1-phosphatidylinositol 4,5-bisphosphate phosphodiesterase beta egl-8;Phosphoinositide phospholipase C)
- dpy-27 (Chromosome condensation protein dpy-27)
- unc-51 (Serine/threonine-protein kinase unc-51)
- bicd-1 (Protein bicaudal D homolog)
- alg-1 (Protein argonaute-1)
- frm-3 (FYVE, RhoGEF and PH domain-containing protein 6;Moesin/ezrin/radixin homolog 1)
- unc-115 (Actin-binding lim zn-finger protein limatin involved in axon guidance)
- toca-1 (Transducer of Cdc42-dependent actin assembly protein 1 homolog)
- daf-3 (Smad protein daf-3)
- syd-2 (Liprin-alpha)
- M03C11.1 (Protein kinase domain-containing protein)
- madd-2 (E3 ubiquitin-protein ligase TRIM9)
- unc-18 (Acetylcholine regulator unc-18)
- gpcp-1 (Putative glycerophosphocholine phosphodiesterase GPCPD1 homolog 1)
- asd-2 (K Homology domain-containing protein;RNA-binding protein asd-2)
- unc-2 (Voltage-dependent calcium channel type A subunit alpha-1)
- unc-43 (Calcium/calmodulin-dependent protein kinase II association-domain domain-containing protein;Calcium/calmodulin-dependent protein kinase type II)
- sqst-1 (ZZ-type domain-containing protein)
- C17H11.6 (RBR-type E3 ubiquitin transferase)
- F21D12.3 (Amino acid transporter transmembrane domain-containing protein)
- unc-70 (Spectrin beta chain)
- egl-19 (Voltage-dependent L-type calcium channel subunit alpha)
- cpna-5 (Copine family protein 5)
- efn-2 (Ephrin RBD domain-containing protein)
- apm-1 (MHD domain-containing protein)
- aex-3 (MAP kinase-activating death domain protein)
- myrf-2 (Myelin regulatory factor homolog 2, N-terminal)
- pha-4 (Defective pharyngeal development protein 4)
- zfh-2 (Zinc Finger and Homeobox;Zinc finger homeobox protein 4;Zinc finger protein)
- unc-6 (Netrin unc-6)
- exc-7 (RRM domain-containing protein)
- kpc-1 (Furin-like protease kpc-1)
- tax-6 (Serine/threonine-protein phosphatase 2B catalytic subunit)
- dgn-1 (Dystroglycan 1)
- dyc-1 (Dystrophin-like protein 1)
- sma-9 (Transcription factor sma-9)
- sek-1 (Dual specificity mitogen-activated protein kinase kinase sek-1)
- unc-36 (Voltage-dependent calcium channel unc-36)
- F54D1.6 (uncharacterized protein)
- vhp-1 (Tyrosine-protein phosphatase vhp-1;protein-tyrosine-phosphatase)
- nhr-3 (Nuclear hormone receptor family member nhr-3)
- unc-83 (KASH domain-containing protein;Nuclear migration protein unc-83)
- dyn-1 (Dynamin)
- klc-2 (Kinesin light chain)
- ccb-1 (Guanylate kinase/L-type calcium channel beta subunit domain-containing protein)
- unc-73 (CRAL-TRIO domain-containing protein;DH domain-containing protein;Rho guanine nucleotide exchange factor 26;Triple functional domain protein)
- hda-4 (Histone deacetylase 4)
- bug-1 (EGF-like domain-containing protein)
- sup-37 (C2H2-type domain-containing protein)
- C24A8.6 (G-protein coupled receptors family 1 profile domain-containing protein)
- unc-53 (Adapter protein unc-53;Calponin-homology (CH) domain-containing protein)
- unc-44 (AO66 ankyrin;Ankyrin-2;Trans-sialidase;UNC-44;ZU5 domain-containing protein)
- cst-1 (Serine/threonine-protein kinase cst-1 37kDa subunit)
- gpb-1 (Guanine nucleotide-binding protein subunit beta-1;WD_REPEATS_REGION domain-containing protein)
- tag-196 (Cathepsin F)
- puf-9 (PUM-HD domain-containing protein)
- slo-1 (BK channel;Calcium-activated potassium channel slo-1)
- dsh-1 (DiSHevelled related)
- apb-1 (AP complex subunit beta)
- atgp-1 (Aamy domain-containing protein;alpha-glucosidase)
- rho-1 (Ras-like GTP-binding protein rhoA)
- unc-112 (Protein unc-112)
- lrch-1 (Calponin-homology (CH) domain-containing protein)
- ldb-1 (LIM domain-binding protein 1;LIM interaction domain-containing protein)
- hlb-1 (Liprin-beta homolog)
- camt-1 (Calmodulin-binding transcription activator homolog 1)
- gid-2 (RING-Gid-type domain-containing protein)
- gar-3 (Muscarinic acetylcholine receptor gar-3)
- kin-29 (Serine/threonine-protein kinase kin-29)
- rgl-1 (Ral guanine nucleotide dissociation stimulator-like 1)
- zag-1 (Zinc finger E-box-binding homeobox protein zag-1)
- gpa-7 (Guanine nucleotide-binding protein alpha-7 subunit)
- apl-1 (Amyloid-beta-like protein)
- ZC190.4 (SAM domain-containing protein)
- F43B10.1 (EF-hand domain-containing protein)
- kin-20 (Casein kinase I isoform delta)
- unc-13 (Phorbol ester/diacylglycerol-binding protein unc-13;Protein kinase C)
- sdn-1 (Syndecan;putative syndecan)
- unc-10 (Rab-3-interacting molecule unc-10)
- jph-1 (Junctophilin-1)
- sem-4 (Spalt-like protein sem-4)
- fbxl-1 (F-box/LRR-repeat protein fbxl-1)
- unc-9 (Innexin;Innexin unc-9)
- sdpn-1 (SH3 domain-containing protein)
- egl-15 (Myoblast growth factor receptor egl-15;receptor protein-tyrosine kinase)
- egl-10 (Regulator of G-protein signaling egl-10)
- dlg-1 (Disks large homolog 1)
- mig-10 (Abnormal cell migration protein 10)
- syd-1 (Rho GTPase-activating protein syd-1)
- zip-2 (Transcription factor zip-2)
- unc-64 (Syntaxin-1A homolog)
- hlh-30 (Helix-loop-helix protein 30)
- his-71 (Histone H3.3 type 1)
- let-60 (Ras protein let-60)
- unc-82 (Protein kinase domain-containing protein)
- hif-1 (Hypoxia-inducible factor 1;PAS domain-containing protein)
- gbb-1 (G-protein coupled receptors family 3 profile domain-containing protein;Gamma-aminobutyric acid type B receptor subunit 1)
- unc-108 (Ras-related protein Rab-2)
- jmjd-3.1 (JmjC domain-containing protein;Lysine-specific demethylase jmjd-3.1)
- ptp-3 (Tyrosine-protein phosphatase Lar-like;protein-tyrosine-phosphatase)
- dlk-1 (Mitogen-activated protein kinase kinase kinase dlk-1)
- zfp-1 (Zinc finger protein zfp-1)
- soc-2 (Leucine-rich repeat protein soc-2)
- unc-5 (Netrin receptor unc-5)
- spc-1 (Spectrin alpha chain)
- sup-12 (RRM domain-containing protein)
- pros-1 (Homeobox protein prospero homolog 1)
- egl-44 (TEA domain-containing protein;Transcription enhancer factor-like protein egl-44)
- B0198.3 (Protein kinase domain-containing protein)
- olrn-1 (G_PROTEIN_RECEP_F1_2 domain-containing protein)
- unc-103 (Cyclic nucleotide-binding domain-containing protein;Potassium voltage-gated channel unc-103)
- vab-3 (Paired box protein 6 homolog)
- rpl-11.2 (Large ribosomal subunit protein uL5B)
- cfi-1 (AT-rich interactive domain-containing protein cfi-1)
- sad-1 (Serine/threonine kinase SAD-1)
- nhr-49 (NR LBD domain-containing protein;Nuclear hormone receptor family member nhr-49)
- egl-30 (Guanine nucleotide-binding protein subunit alpha)
- plc-1 (1-phosphatidylinositol 4,5-bisphosphate phosphodiesterase epsilon-1;Phosphoinositide phospholipase C)
- rei-2 (Guanine nucleotide exchange factor rei-2)
- dct-1 (NIP3 homolog)
- pmk-3 (Mitogen-activated protein kinase pmk-3;mitogen-activated protein kinase)
- dep-1 (Receptor-type tyrosine-protein phosphatase dep-1)
- tom-1 (Lethal giant larvae homologue 2 domain-containing protein;V-SNARE coiled-coil homology domain-containing protein)

Gene list: stress-activated MAPK cascade (GO:0051403)
